GFI1B (growth factor independent 1B transcriptional repressor)
Homo sapiens, ChEA3 tissue library, colon

Content: genes co-expressed with the factor in samples of this tissue

Co-expressed genes (300):
KCNJ15 VNN3P PARP15 KLRD1 ARHGAP15 RP11-44F14.1 BEND2 CPAMD8 TMEM91 GLIPR1L2 TOGARAM2 RP5-1000K24.2 SLC25A45 CNR2 ZC3H11D MGAT4C PCDHA4 BSND RP11-402K9.1 TCAF2 ORAI2 L2HGDH KIR3DX1 OPRM1 ZKSCAN3
CASP14 ZNF493 SLC7A14 AP003068.18 TMPRSS11B CSMD3 CDH7 CCDC169 SCRG1 C2CD3 SCART1 GPR137C ZNF419 C12orf42 EFCAB6 MDS2 PPP5D1P GNRHR2 PGBD2 ABCC9 SRARP SULT1C5P PLA2G2C HTRA4 CFAP221
RP11-354K4.1 CYP4F8 ZNF626 HRH4 TPH2 RPH3A FBXO15 LDHAL6CP ZNF542P ADAM32 POTEC ACBD7 FGF13 TNFRSF9 ALPK1 NXNL2 RPS4XP5 ERVW-1 GLB1L3 ZNF780A TEX35 FBXO40 PRDM14 TMEM40 HTN1
DRC8 CFAP69 LINC02898 TRAPPC3L PLA2G4D TCTN1 SPTLC3 SLC1A6 SEC14L6 ZNF101 TP63 SLFN12L TMEM154 ZNF445 XKR5 CFAP251 MORN3 CABP5 KIF6 CCDC144A OLA1P3 SFT2D3 PLEKHD1 MCF2L2 SPN
ZNF333 UNC13C CCDC122 TMEM213 YWHAQP5 CLN5 PNPLA1 GBP6 DSCAM ZNF225 AP002962.1 TMC2 SLC9A4 ZNF382 EPPIN SSTR2 RP11-574M7.1 ZNHIT3 AGBL2 DYNAP TTC16 SRD5A1 CYP1A2 CGA SIGLEC15
CYB5R5 GTF2IP7 CACNB4 KCNA7 RP11-58E21.1 CACNA1A PGBD4 ZFP42 ANKRD30A RP11-805L22.2 ANKRD20A8P HSP90AB7P TTC7B ADGRD2 SPATA6L CYP46A1 PATE2 TTC34 ADAM3A KCNV1 DNAH11 C2orf92 DENND2C RGSL1 GP5
ANKLE1 CTCFL CNDP1 C12orf60 OR11A1 ZYG11A NPFFR1 RP11-169L17.3 PKD1L2 RP11-358L22.2 FAM228B ZNF568 RILPL1 RP11-484L7.2 RP11-386I23.1 GRM1 CFAP74 MTCO3P21 TRPM1 ARHGAP22 PTPRT FGF12 SHISAL2A IQCF3 GALR1
RP11-583F2.1 STRC MDGA2 PRND OPHN1 RP11-624J6.2 CCL16 ARRDC5 GYG2P1 PPM1K DOCK8-AS1 ZFP82 CTSLP2 AP4S1 AC008072.1 TECRL HNRNPA1P54 SLC36A3 ZNF480 SHISA9 CTD-2062F14.2 A2ML1 IDO2 SLITRK5 INTU
ZNF37BP ZSCAN30 TPRXL EML6 ATP5F1AP10 ZNF99 AC063976.7 ORC6 LRTM3 KYNU KLHL33 C2orf81 DNM1P46 TBC1D7 CCT6B KCNE1 TOPAZ1 RHD DNAH8 RP11-809N15.3 NTRK3 CCDC30 CD300LD TCF23 CEACAM22P
RNF125 ANKUB1 FRMPD2 SLC19A4P TRIM64B OR7D2 RP11-1016B18.1 PRDM7 SLC24A2 B3GAT1 PINLYP P2RX5-TAX1BP3 NEK5 PCDHA9 COL19A1 ANKRD20A19P SLC12A3 AP006285.1 AP006285.2 SLC24A4 ST8SIA5 AC008132.13 STK31 TMPRSS12 RP11-597G23.1
SLC36A2 CCDC38 EFCAB12 ZNF891 ZNF716 SLC4A8 WHAMMP2 SLC16A10 EFHC1 SLC16A7 ADAMTS16 MTRFR CTD-2206N4.4 SCD5 HYDIN PTGIR POU5F2 ST3GAL2 C5AR2 FAM227A CDKL5 AC017081.1 AC017081.3 CFAP107 CFAP92
CA5B ZDHHC15 APELA OR4N3P LIN28A FAM9C XKR9 MYO15A NLRP12 BTBD7P1 SAG DNMT3A TMEM116 CTD-2554C21.2 FBXO48 LCLAT1 RP11-99A14.1 SZT2 SLC13A4 RP11-484L7.1 FYB2 HOPX AL023875.1 SLCO1A2 AC004076.7
